Organism: Danio rerio
Source: Gene Ontology annotations
Aspect: biological process
Evidence codes: IBA biological aspect of ancestor; IEA electronic annotation; ISS sequence or structural similarity

Genes annotated directly (3):
- ticrr (TopBP1-interacting, checkpoint, and replication regulator): involved in, ISS; IBA
- gmnc (geminin coiled-coil domain containing): involved in, IBA
- cdt1 (chromatin licensing and DNA replication factor 1): involved in, IEA; IBA

GO term: regulation of DNA-templated DNA replication initiation
Any process that modulates the frequency, rate or extent of initiation of DNA-dependent DNA replication; the process in which DNA becomes competent to replicate. In eukaryotes, replication competence is established in early G1 and lost during the ensuing S phase.
Identifier: GO:0030174
Synonyms: DNA replication licencing; DNA replication licensing; regulation of DNA-dependent DNA replication initiation
Parent terms: is a regulation of DNA-templated DNA replication
Regulates: regulates DNA replication initiation
